GO term: cytosolic small ribosomal subunit
Species: Canis lupus familiaris
Database: Gene Ontology annotations
Description: The small subunit of a ribosome located in the cytosol.
Identifier: GO:0022627
Parent terms: is a small ribosomal subunit; part of cytosolic ribosome
Aspect: cellular component
Evidence codes: IBA biological aspect of ancestor; IEA electronic annotation; ISS sequence or structural similarity

Genes annotated directly (1):
- RPS18 (ribosomal protein S18): part of, ISS

Genes annotated directly: part of, IEA (15):
- RPS3A (ribosomal protein S3A)
- A0A8I3PP26
- RPS29 (ribosomal protein S29)
- RPS26 (ribosomal protein S26)
- LOC119881401 (40S ribosomal protein S24-like)
- A0A8I3NL41
- RPS24 (ribosomal protein S24)
- RPS7 (ribosomal protein S7)
- LOC607844 (40S ribosomal protein S3a-like)
- A0A8I3PR71
- A0A8I3RST2
- EIF2A (eukaryotic translation initiation factor 2A)
- DHX29 (DExH-box helicase 29)
- RPS15 (ribosomal protein S15)
- A0A8I3MFX5

Genes annotated directly: part of, IBA; IEA (41):
RPS3, A0A8I3NGL6, RPS28, A0A8I3P4S0, LOC100856351, RPS25, RPS12, RPS4X, RPS13, RPS11, A0A8I3QZK3, A0A8I3PFW4, RPS2, LOC119867317, A0A8I3PC62, RPS10, LOC608162, A0A8I3RQY9, RPS27, A0A8I3PQX4, FAU, A0A8I3MSN1, A0A8I3PI52, A0A8I3PZL8, A0A8I3N3R7,
LOC102154781, LOC119864693, RPS19, A0A8I3PC64, LOC100855547, A0A8I3Q5J8, RPS14, RPS9, A0A8I3PBF2, A0A8I3NM91, RPS21, A0A8I3MYX0, A0A8I3P0Q5, RPS16, RPSA, A0A8I3PES0

Genes annotated directly: part of, IBA (25):
A0A8I3N1E2 A0A8I3N4X8 A0A8I3NM65 A0A8I3P308 A0A8I3P6U7 A0A8I3PF44 A0A8I3PFN8 A0A8I3PHK6 A0A8I3PTD7 A0A8I3Q4U6 A0A8I3Q6C9 A0A8I3S6U7 LOC100855683 LOC100856611 LOC106558045 LOC106558632 LOC106559170 LOC106559461 LOC106559752 LOC106559922 LOC111095093 LOC119865194 LOC119866623 LOC119869157 RPS15A
